# mmu-miR-3102-3p.2-3p

Organism: Mus musculus
Source: DIANA-TarBase v9

Targets supported by HITS-CLIP (4):
Ddx3y, Ufl1, Pdp1, Vmp1

Targets supported by qCLASH (1):
Map4k5
